Organism: Gallus gallus
Source: Gene Ontology annotations
Aspect: molecular function
Evidence codes: IBA biological aspect of ancestor; IEA electronic annotation

Genes annotated directly (1):
- SLC13A1 (solute carrier family 13 member 1): enables, IBA; IEA

GO term: sodium:sulfate symporter activity
Enables the transfer of a solute or solutes from one side of a membrane to the other according to the reaction: sulfate(out) + Na+(out) = sulfate(in) + Na+(in).
Identifier: GO:0015382
Synonyms: sodium:sulphate symporter activity
Parent terms: is a secondary active sulfate transmembrane transporter activity; is a solute:sodium symporter activity
